autosomal recessive intellectual developmental disorder 52
Xenopus tropicalis, Alliance of Genome Resources disease annotations

An autosomal recessive intellectual developmental disorder that has material basis in homozygous mutation in the LMAN2L gene on chromosome 2q11.

Identifier: DOID:0081215
Synonyms: intellectual disability, autosomal recessive 52; mental retardation, autosomal recessive 52; MRT52
Parent terms: is a autosomal recessive intellectual developmental disorder
Evidence codes: IEA electronic annotation

Associated genes (1):
- lman2l (lectin, mannose-binding 2-like): implicated via orthology, IEA based on LMAN2L (Hsa)
